Organism: Homo sapiens
Source: Enrichr library BioPlex 2017
Set type: proteins that physically interact with the named protein or belong to its complex
Resource: http://bioplex.hms.harvard.edu/

Genes (117):
DLGAP5 CHIA GLMP ST8SIA4 VCAM1 DOCK5 C6orf141 LGALS7 SERPINB11 PLEKHG7 PROZ GATD1 PRKCSH MUC20 TKT TUBA1C CELA3A BRINP2 TRAC SNX21 PLA2G10 TMEM108 DAAM1 ITGA9 UBE3D
TSHR ANTXR1 WNT7A LRP1 SUSD4 TULP2 LYPD1 RPL28 TUBB3 TUBA1A ERBB3 TOMM22 CHRM4 NAAA CD79B IL12RB1 CHRM3 NXPH3 IRAK2 TBL1Y TMEM25 DDX39A MLST8 THBS3 AVIL
MBIP ARSG TCP11L2 GDF9 BPNT1 EPHA7 C5AR2 NIT1 KLK15 PRG2 INSL5 SLC9D1 LIPH PRG3 SLC18A1 TBCB TTC5 EIPR1 PRODH SLC15A1 CCT7 HYAL1 NYX SLAMF1 ADAMTS4
DNAJB11 POLR3E KLK5 CCNJL PSG1 CTDSP1 CRISP2 SIRT6 LYPD4 IL17RA LYZL2 KLK11 BRINP3 PRKAB1 CD79A HLA-B TXNDC9 MAP2K2 PLAUR AOPEP B3GNT2 VASN HCFC2 GML IQCN
ARPC5 CDK13 INSYN2A POLH RPS27 SERPINF1 EFNB3 DNASE2B ICAM1 KLK6 ISLR NSUN2 VSIG1 MIER2 TXNDC15 TSHB KLHL33

Set: TUBA4A
